GO term: visual behavior
Species: Mus musculus
Database: Gene Ontology annotations
Description: The behavior of an organism in response to a visual stimulus.
Identifier: GO:0007632
Synonyms: behavioral response to visual stimulus; behavioural response to visual stimulus; visual behaviour
Parent terms: is a behavior; is a response to light stimulus
Child terms with annotated genes: optokinetic behavior (2); visual learning (79)
Aspect: biological process
Evidence codes: IEA electronic annotation; IMP mutant phenotype; ISO sequence orthology; ISS sequence or structural similarity

Genes annotated directly (4):
- Dynlrb1 (dynein light chain roadblock-type 1): involved in, ISS; ISO
- Gnat1 (G protein subunit alpha transducin 1): acts upstream of or within, IMP PMID:20844144 | involved in, IEA
- Gnat2 (G protein subunit alpha transducin 2): acts upstream of or within, IMP PMID:20844144; IMP PMID:30225342 | involved in, IEA
- Slc1a2 (solute carrier family 1 (glial high affinity glutamate transporter), member 2): acts upstream of or within, IMP PMID:16197522

Further genes annotated to more specific terms (81):
Nps, Adam2, Tafa2, Pias1, Ckap5, Chrd, Ppp1r1b, Tanc1, Dcdc2a, Sct, Hrh2, Ttc36, Mtor, Cdk5, Rag1, Drd3, Pde8b, Nptn, Nf1, Mecp2, Adra1b, Cntnap3, Drd2, Kmt2a, Nog,
Atxn1, Atp1a2, Lrrn4, B4galt2, Kit, Neto1, Foxb1, Crhr1, Ift20, Abca7, Cacna1e, Ric8a, App, Hif1a, Htt, Ddhd2, Nlgn3, Drd1, Tuba1a, Braf, Comt, Ghrl, Nts, Grin1, Atp1a3,
Ap1s2, Hmgcr, Pln, Cacna1c, Cck, Sgk1, Ctns, Abl2, Apbb1, Deaf1, Dbh, Meis2, Abcc8, Rgs14, Hoxa1, Chrnb2, Ndrg4, Drd5, Pde1b, Syngap1, Synpo, Kras, Slc7a11, Grin2a, Zzef1,
Pianp, Hrh1, Opn4, Idua, Creb1, Itgb1
